# glomerular epithelium development

Organism: Mus musculus
Source: Gene Ontology annotations
Aspect: biological process
Evidence codes: IMP mutant phenotype

The process whose specific outcome is the progression of the glomerular epithelium over time, from its formation to the mature structure. The glomerular epithelium is an epithelial tissue that covers the outer surfaces of the glomerulus. The glomerular epithelium consists of both parietal and visceral epithelium. Metanephric glomerular parietal epithelial cells are specialized epithelial cells that form tight junctions as a barrier to protein transport. A metanephric glomerular visceral epithelial cell is a specialized epithelial cell that contains 'feet' that interdigitate with the 'feet' of other glomerular epithelial cells in the metanephros.

Genes annotated directly (1):
- Foxc1 (forkhead box C1): involved in, IMP PMID:28223138

Further genes annotated to more specific terms (28):
Myo1e, Wt1, Foxc2, Ednra, Notch2, Magi2, Iqgap1, Prom1, Ampd2, Pdgfb, Ext1, Lamb2, Cd2ap, Hs3st3b1, Cd24a, Edn1, Klf15, Cd34, Ptpro, Basp1, Nphs1, Podxl, Asxl1, Pecam1, Nphs2,
Foxj1, Hs3st3a1, Jag1

Identifier: GO:0072010
Parent terms: is a nephron epithelium development; part of glomerulus development
Child terms with annotated genes: glomerular endothelium development (6); metanephric glomerular epithelium development (3); glomerular epithelial cell differentiation (25)
